Organism: Homo sapiens
Source: Harmonizome dataset HuBMAP ASCT+B Annotations
Set type: cell type
Association: gene-cell type associations from curated genetic association studies
Measurement: association by various assays and literature curation

Genes (8):
- CD19 (CD19 molecule)
- CD22 (CD22 molecule)
- CD27 (CD27 molecule)
- CD82 (CD82 molecule)
- CR2 (complement C3d receptor 2)
- KRT20 (keratin 20)
- MS4A1 (membrane spanning 4-domains A1)
- SELL (selectin L)

Set: Blood_CT2_memory B cell
Link: http://purl.obolibrary.org/obo/CL_0000787
